# alveolitis

Organism: Homo sapiens
Source: Harmonizome dataset GeneRIF Biological Term Annotations
Set type: biological term
Association: gene-biological term associations from literature-supported statements describing functions of genes
Measurement: association by literature curation

Genes (7):
CXCR3 IRF5 IFNG SFTPD IL1A MUC1 CXCL10
